Organism: Macaca mulatta
Source: Gene Ontology annotations
Aspect: molecular function
Evidence codes: IEA electronic annotation

Genes annotated directly: enables, IEA (16):
- AANAT (aralkylamine N-acetyltransferase)
- ANXA2 (annexin A2)
- AP3B1
- AP3B2
- AP3D1
- AP3M1
- AP3M2
- AP3S1
- BLOC1S3 (biogenesis of lysosomal organelles complex 1 subunit 3)
- BLOC1S6 (biogenesis of lysosomal organelles complex 1 subunit 6)
- HPS6 (HPS6 biogenesis of lysosomal organelles complex 2 subunit 3)
- HSP90AA1 (heat shock protein 90 alpha family class A member 1)
- PI4K2A (phosphatidylinositol 4-kinase type 2 alpha)
- RAB38 (RAB38, member RAS oncogene family)
- SLC30A3 (solute carrier family 30 member 3)
- TSPAN6 (tetraspanin 6)

GO term: AP-3 adaptor complex binding
Binding to an AP-3 adaptor complex. The AP-3 adaptor complex is a heterotetrameric AP-type membrane coat adaptor complex that consists of beta3, delta, mu3 and sigma3 subunits and is found associated with endosomal membranes. In at least humans, the AP-3 complex can be heterogeneric due to the existence of multiple subunit isoforms encoded by different genes (beta3A and beta3B, mu3A and mu3B, and sigma3A and sigma3B).
Identifier: GO:0035651
Parent terms: is a protein-containing complex binding
